# SW872

Organism: Homo sapiens
Source: Harmonizome dataset Sanger Dependency Map Cancer Cell Line Proteomics
Set type: cell line
Association: gene-cell line associations by differential expression of genes across cell lines
Measurement: protein expression by mass spectrometry

Higher abundance (98):
- RPL4 (ribosomal protein L4)
- MPHOSPH6 (M-phase phosphoprotein 6)
- MAPKAPK5 (MAPK activated protein kinase 5)
- CMSS1 (cms1 ribosomal small subunit homolog)
- RPL18A (ribosomal protein L18a)
- AP3S1 (adaptor related protein complex 3 subunit sigma 1)
- RIC8A (RIC8 guanine nucleotide exchange factor A)
- RNH1 (ribonuclease/angiogenin inhibitor 1)
- SKIC3 (SKI3 subunit of superkiller complex)
- LOC442389
- REXO2 (RNA exonuclease 2)
- RPL27 (ribosomal protein L27)
- MAVS (mitochondrial antiviral signaling protein)
- ERVK-5 (endogenous retrovirus group K member 5)
- ZW10 (zw10 kinetochore protein)
- ANLN (anillin, actin binding protein)
- CLTA (clathrin light chain A)
- NACC1 (nucleus accumbens associated 1)
- MED6 (mediator complex subunit 6)
- CALD1 (caldesmon 1)
- TRIP13 (thyroid hormone receptor interactor 13)
- GLG1 (golgi glycoprotein 1)
- PDLIM5 (PDZ and LIM domain 5)
- RPS6KA3 (ribosomal protein S6 kinase A3)
- MAP3K20 (mitogen-activated protein kinase kinase kinase 20)
- PRNP (prion protein (Kanno blood group))
- NR1I3 (nuclear receptor subfamily 1 group I member 3)
- FN1 (fibronectin 1)
- GNE (glucosamine (UDP-N-acetyl)-2-epimerase/N-acetylmannosamine kinase)
- RPL7 (ribosomal protein L7)
- RWDD3 (RWD domain containing 3)
- SPANXB1 (SPANX family member B1)
- DHX29 (DExH-box helicase 29)
- MAP7D3 (MAP7 domain containing 3)
- JCAD (junctional cadherin 5 associated)
- PAWR (pro-apoptotic WT1 regulator)
- CLIC4 (CLIC family member 4)
- ENG (endoglin)
- POLR1G (RNA polymerase I subunit G)
- CAVIN2 (caveolae associated protein 2)
- RPL32 (ribosomal protein L32)
- RFC3 (replication factor C subunit 3)
- FHL1 (four and a half LIM domains 1)
- GRAMD1C (GRAM domain containing 1C)
- CNN3 (calponin 3)
- SRP54 (signal recognition particle 54)
- CCDC71L (coiled-coil domain containing 71 like)
- PKM (pyruvate kinase M1/2)
- KIF20A (kinesin family member 20A)
- RPL3 (ribosomal protein L3)
- ZNF800 (zinc finger protein 800)
- ILK (integrin linked kinase)
- ERI1 (exoribonuclease 1)
- ADGB (androglobin)
- XRN2 (5'-3' exoribonuclease 2)
- LOC105373020 (uncharacterized LOC105373020)
- SLC26A3 (solute carrier family 26 member 3)
- EIF2B2 (eukaryotic translation initiation factor 2B subunit beta)
- CDKN2AIP (CDKN2A interacting protein)
- NAMPT (nicotinamide phosphoribosyltransferase)
- PPME1 (protein phosphatase methylesterase 1)
- YKT6 (YKT6 vesicular SNARE protein)
- RPS15A (ribosomal protein S15a)
- POFUT1 (protein O-fucosyltransferase 1)
- EIF2S3 (eukaryotic translation initiation factor 2 subunit gamma)
- SERPINB6 (serpin family B member 6)
- RPS13 (ribosomal protein S13)
- NSUN2 (NOP2/Sun RNA methyltransferase 2)
- ALDH7A1 (aldehyde dehydrogenase 7 family member A1)
- IRAK2 (interleukin 1 receptor associated kinase 2)
- IPO5 (importin 5)
- NUDCD3 (NudC domain containing 3)
- GOLPH3 (golgi phosphoprotein 3)
- EIF3M (eukaryotic translation initiation factor 3 subunit M)
- GPALPP1 (GPALPP motifs containing 1)
- ABCC4 (ATP binding cassette subfamily C member 4 (PEL blood group))
- ETF1 (eukaryotic translation termination factor 1)
- TNPO1 (transportin 1)
- ZYX (zyxin)
- TPP2 (tripeptidyl peptidase 2)
- HPCAL1 (hippocalcin like 1)
- RAB8B (RAB8B, member RAS oncogene family)
- SNX18 (sorting nexin 18)
- PYGB (glycogen phosphorylase B)
- TGM2 (transglutaminase 2)
- CSE1L (chromosome segregation 1 like)
- ADISSP (adipose secreted signaling protein)
- PAIP1 (poly(A) binding protein interacting protein 1)
- KPNB1 (karyopherin subunit beta 1)
- RPL17 (ribosomal protein L17)
- UBLCP1 (ubiquitin like domain containing CTD phosphatase 1)
- TDRD3 (tudor domain containing 3)
- CAPN2 (calpain 2)
- NUBP1 (NUBP iron-sulfur cluster assembly factor 1, cytosolic)
- RANBP6 (RAN binding protein 6)
- ARF5 (ARF GTPase 5)
- HPRT1 (hypoxanthine phosphoribosyltransferase 1)
- PDLIM4 (PDZ and LIM domain 4)

Lower abundance (96):
- CD248 (CD248 molecule)
- APOL4 (apolipoprotein L4)
- BACC1 (BPTF associated chromatin complex component 1)
- HDIP1 (HDAC and MIER1 interacting protein 1)
- VPS33A (VPS33A core subunit of CORVET and HOPS complexes)
- CSTF2T (cleavage stimulation factor subunit 2 tau variant)
- DHRS7B (dehydrogenase/reductase 7B)
- DCP1B (decapping mRNA 1B)
- ZMYND11 (zinc finger MYND-type containing 11)
- KIF18B (kinesin family member 18B)
- HLA-DPB1 (major histocompatibility complex, class II, DP beta 1)
- TOM1L1 (target of myb1 like 1 membrane trafficking protein)
- MACF1 (microtubule actin crosslinking factor 1)
- SURF1 (SURF1 cytochrome c oxidase assembly factor)
- TRIM59 (tripartite motif containing 59)
- GPR180 (G protein-coupled receptor 180)
- SIDT2 (SID1 transmembrane family member 2)
- YY1 (YY1 transcription factor)
- KIF13A (kinesin family member 13A)
- MROH6 (maestro heat like repeat family member 6)
- CNOT4 (CCR4-NOT transcription complex subunit 4)
- YTHDC1 (YTH N6-methyladenosine RNA binding protein C1)
- MS4A1 (membrane spanning 4-domains A1)
- MT-ATP8 (mitochondrially encoded ATP synthase 8)
- FMNL3 (formin like 3)
- TTC33 (tetratricopeptide repeat domain 33)
- TK2 (thymidine kinase 2)
- DDX60 (DExD/H-box helicase 60)
- RBM27 (RNA binding motif protein 27)
- EEIG2 (EEIG family member 2)
- AGPAT2 (1-acylglycerol-3-phosphate O-acyltransferase 2)
- PTPRU (protein tyrosine phosphatase receptor type U)
- MOXD1 (monooxygenase DBH like 1)
- CAMSAP2 (calmodulin regulated spectrin associated protein family member 2)
- ADIRF (adipogenesis regulatory factor)
- CCP110 (centriolar coiled-coil protein 110)
- METTL2B (methyltransferase 2B, tRNA N3-cytidine)
- KLF16 (KLF transcription factor 16)
- RNF149 (ring finger protein 149)
- SPN (sialophorin)
- RABEP2 (rabaptin, RAB GTPase binding effector protein 2)
- CARMIL1 (capping protein regulator and myosin 1 linker 1)
- LYN (LYN proto-oncogene, Src family tyrosine kinase)
- ATP1A2 (ATPase Na+/K+ transporting subunit alpha 2)
- GVINP1 (GTPase, very large interferon inducible pseudogene 1)
- THNSL1 (threonine synthase like 1)
- NDUFB2 (NADH:ubiquinone oxidoreductase subunit B2)
- SHOC2 (SHOC2 leucine rich repeat scaffold protein)
- DHTKD1 (dehydrogenase E1 and transketolase domain containing 1)
- ECHDC1 (ethylmalonyl-CoA decarboxylase 1)
- PXMP2 (peroxisomal membrane protein 2)
- NKIRAS2 (NFKB inhibitor interacting Ras like 2)
- CRLF2 (cytokine receptor like factor 2)
- MINK1 (misshapen like kinase 1)
- C5orf24 (chromosome 5 open reading frame 24)
- USP48 (ubiquitin specific peptidase 48)
- RMND5A (required for meiotic nuclear division 5 homolog A)
- ZNF512 (zinc finger protein 512)
- HABP4 (hyaluronan binding protein 4)
- NUP210 (nucleoporin 210)
- SPTBN2 (spectrin beta, non-erythrocytic 2)
- TIMMDC1 (translocase of inner mitochondrial membrane domain containing 1)
- FERMT3 (FERM domain containing kindlin 3)
- TMEM63A (transmembrane protein 63A)
- UNK (unk zinc finger)
- TSR2 (TSR2 ribosome maturation factor)
- HNF1A (HNF1 homeobox A)
- FBXO28 (F-box protein 28)
- GOLPH3L (golgi phosphoprotein 3 like)
- PHF20L1 (PHD finger protein 20 like 1)
- BAG4 (BAG cochaperone 4)
- TXNIP (thioredoxin interacting protein)
- SPG7 (SPG7 matrix AAA peptidase subunit, paraplegin)
- TTC22 (tetratricopeptide repeat domain 22)
- PPT2 (palmitoyl-protein thioesterase 2)
- FRMD4A (FERM domain containing 4A)
- DNAJC11 (DnaJ heat shock protein family (Hsp40) member C11)
- LOC105378759
- AHNAK2 (AHNAK nucleoprotein 2)
- CDA (cytidine deaminase)
- MAN2A2 (mannosidase alpha class 2A member 2)
- TMEM98 (transmembrane protein 98)
- MPDU1 (mannose-P-dolichol utilization defect 1)
- PTGES (prostaglandin E synthase)
- HIGD2A (HIG1 hypoxia inducible domain family member 2A)
- GMEB1 (glucocorticoid modulatory element binding protein 1)
- SDF2L1 (stromal cell derived factor 2 like 1)
- TRAPPC2L (trafficking protein particle complex subunit 2L)
- TRDN (triadin)
- CISD3 (CDGSH iron sulfur domain 3)
- JSRP1 (junctional sarcoplasmic reticulum protein 1)
- MIEF1 (mitochondrial elongation factor 1)
- ATP13A3 (ATPase 13A3)
- LOC105377500
- DEF6 (DEF6 guanine nucleotide exchange factor)
- MARS2 (methionyl-tRNA synthetase 2, mitochondrial)

Link: https://cellmodelpassports.sanger.ac.uk/passports/SIDM01159
